Wiskott-Aldrich syndrome 2
Homo sapiens, GenCC gene-disease validity submissions

Identifier: MONDO:0013779

Genes (1):
- WIPF1 (WAS/WASL interacting protein family member 1): moderate (autosomal recessive, Ambry Genetics); definitive (autosomal recessive, ClinGen) PMID:9405671 PMID:17086554; strong (autosomal recessive, Labcorp Genetics (formerly Invitae)) PMID:22231303 PMID:27742395; strong (autosomal recessive, PanelApp Australia) PMID:11869681 PMID:14757742; 1 more
